Organism: Homo sapiens
Source: Harmonizome dataset GeneRIF Biological Term Annotations
Set type: biological term
Association: gene-biological term associations from literature-supported statements describing functions of genes
Measurement: association by literature curation

Genes (21):
DRD2, GHR, GHSR, GIP, GIPR, HDAC2, HSD11B1, IGF1, IKZF1, IL6, LIF, NR3C1, PCSK2, POMC, PRKACA, PRKAR1A, SMARCA4, SSTR1, SSTR2, SSTR5, VDR

Set: cushing
